# PMC7455496-aaz7809 Table S2.xlsx-up Genes Upon coculture-TCR CD8

Organism: Homo sapiens
Source: Enrichr library Rummagene signatures
Set type: gene sets mined from supplementary tables of open-access papers
Resource: https://rummagene.com/

Labelled up (43):
- OAS3 (2'-5'-oligoadenylate synthetase 3)
- KLRG1 (killer cell lectin like receptor G1)
- EEF1G (eukaryotic translation elongation factor 1 gamma)
- KLRC1 (killer cell lectin like receptor C1)
- KLRC4 (killer cell lectin like receptor C4)
- XAF1 (XIAP associated factor 1)
- MX2 (MX dynamin like GTPase 2)
- MX1 (MX dynamin like GTPase 1)
- FOSB (FosB proto-oncogene, AP-1 transcription factor subunit)
- DUSP1 (dual specificity phosphatase 1)
- OAS2 (2'-5'-oligoadenylate synthetase 2)
- SHFL (shiftless antiviral inhibitor of ribosomal frameshifting)
- PLSCR1 (phospholipid scramblase 1)
- EIF5A (eukaryotic translation initiation factor 5A)
- FOS (Fos proto-oncogene, AP-1 transcription factor subunit)
- IFI44 (interferon induced protein 44)
- CCL4L2 (C-C motif chemokine ligand 4 like 2)
- EIF2AK2 (eukaryotic translation initiation factor 2 alpha kinase 2)
- XCL2 (X-C motif chemokine ligand 2)
- NBEAL1 (neurobeachin like 1)
- CMC1 (C-X9-C motif containing 1)
- USP18 (ubiquitin specific peptidase 18)
- OASL (2'-5'-oligoadenylate synthetase like)
- IFIT3 (interferon induced protein with tetratricopeptide repeats 3)
- IFI27 (interferon alpha inducible protein 27)
- IFIT1B (interferon induced protein with tetratricopeptide repeats 1B)
- IFIT1 (interferon induced protein with tetratricopeptide repeats 1)
- IRF9 (interferon regulatory factor 9)
- XCL1 (X-C motif chemokine ligand 1)
- RASGEF1B (RasGEF domain family member 1B)
- CCL4 (C-C motif chemokine ligand 4)
- GNG8 (G protein subunit gamma 8)
- CMPK2 (cytidine/uridine monophosphate kinase 2)
- IFI27L1 (interferon alpha inducible protein 27 like 1)
- EIF5AL1 (eukaryotic translation initiation factor 5A like 1)
- RSAD2 (radical S-adenosyl methionine domain containing 2)
- USP41P (ubiquitin specific peptidase 41, pseudogene)
- ADAR (adenosine deaminase RNA specific)
- IFI27L2 (interferon alpha inducible protein 27 like 2)
- SAMD9L (sterile alpha motif domain containing 9 like)
- KLRD1 (killer cell lectin like receptor D1)
- CCL4L1 (C-C motif chemokine ligand 4 like 1)
- ISG20 (interferon stimulated exonuclease gene 20)

Study: PMC7455496
